regulation of gene expression
Candidozyma auris, Gene Ontology annotations

Any process that modulates the frequency, rate or extent of gene expression. Gene expression is the process in which a gene's coding sequence is converted into a mature gene product (protein or RNA).

Identifier: GO:0010468
Parent terms: is a regulation of macromolecule biosynthetic process
Regulates: regulates gene expression
Child terms with annotated genes: regulation of DNA-templated transcription (368); post-transcriptional regulation of gene expression (20); positive regulation of gene expression (10); negative regulation of gene expression (48); regulation of heterochromatin formation (3); epigenetic regulation of gene expression (28); regulation of RNA splicing (1); regulation of mRNA catabolic process (9)
Aspect: biological process
Further genes annotated only to more specific terms: 433
Evidence codes: IEA electronic annotation

Genes annotated directly (1):
- B9J08_000628: acts upstream of or within, IEA
